Organism: Saccharomyces cerevisiae
Source: YeastEnrichr library GO Biological Process 2018
Set type: genes annotated to a Gene Ontology biological process

Genes (66):
- BDF1 (chromatin-binding protein BDF1)
- MMS4 (Mms4p)
- PRI1 (DNA primase subunit PRI1)
- SLD3 (Sld3p)
- MEC1 (protein kinase MEC1)
- SMC5 (DNA repair ATPase SMC5)
- ACT1 (actin)
- SNF2 (SWI/SNF catalytic subunit SNF2)
- RAP1 (DNA-binding transcription factor RAP1)
- NUC1 (ribonuclease)
- RAD10 (DNA repair protein RAD10)
- RTS2 (Rts2p)
- SMC6 (DNA repair protein SMC6)
- RNH1 (RNA-DNA hybrid ribonuclease)
- CSM3 (Csm3p)
- RPO41 (DNA-directed RNA polymerase)
- YNG2 (histone acetyltransferase YNG2)
- MGM101 (Mgm101p)
- MUS81 (Mus81p)
- RAD17 (Rad17p)
- CDC13 (telomere-binding protein CDC13)
- RPS16B (40S ribosomal protein uS9 RPS16B)
- IES3 (Ies3p)
- EAF7 (Eaf7p)
- SLD2 (Sld2p)
- PIF1 (DNA helicase PIF1)
- DDR48 (DNA damage-responsive protein 48)
- UPF3 (Upf3p)
- MMS21 (SUMO ligase MMS21)
- HIM1 (Him1p)
- TOF1 (Tof1p)
- FUN30 (DNA-dependent ATPase FUN30)
- EAF5 (Eaf5p)
- TFB1 (TFIIH/NER complex subunit TFB1)
- TFB3 (TFIIH/NER complex subunit TFB3)
- KAE1 (tRNA N6-adenosine threonylcarbamoyltransferase)
- EAF6 (Eaf6p)
- SUA5 (threonylcarbamoyladenylate synthase)
- SPT10 (Spt10p)
- CDC1 (putative lipid phosphatase CDC1)
- PRI2 (DNA primase subunit PRI2)
- DPB11 (protein kinase activating protein DPB11)
- RMI1 (Rmi1p)
- EAF3 (Eaf3p)
- HTA2 (histone H2A)
- RNH202 (Rnh202p)
- SET1 (histone methyltransferase SET1)
- BMH2 (14-3-3 family protein BMH2)
- CDC28 (cyclin-dependent serine/threonine-protein kinase CDC28)
- CDC7 (serine/threonine protein kinase CDC7)
- CDC9 (DNA ligase (ATP) CDC9)
- DMC1 (recombinase DMC1)
- HRQ1 (ATP-dependent 3'-5' DNA helicase)
- EAF1 (Eaf1p)
- HUR1 (Hur1p)
- GBP2 (single-stranded telomeric DNA-binding/mRNA-binding protein)
- TDP1 (tyrosyl-DNA phosphodiesterase 1)
- RNH201 (ribonuclease H2 catalytic subunit RNH201)
- DNA2 (bifunctional ATP-dependent DNA helicase/ssDNA endodeoxyribonuclease DNA2)
- GON7 (chromatin DNA-binding EKC/KEOPS complex subunit GON7)
- HTA1 (histone H2A)
- DOT1 (histone methyltransferase DOT1)
- RNH203 (Rnh203p)
- SOH1 (mediator complex subunit SOH1)
- INO80 (chromatin-remodeling ATPase INO80)
- SNF5 (Snf5p)

Gene list: DNA metabolic process (GO:0006259)
